Disease: median neuropathy
Species: Xenopus tropicalis
Database: Alliance of Genome Resources disease annotations
Description: Disease involving the median nerve, from its origin at the BRACHIAL PLEXUS to its termination in the hand. Clinical features include weakness of wrist and finger flexion, forearm pronation, thenar abduction, and loss of sensation over the lateral palm, first three fingers, and radial half of the ring finger. Common sites of injury include the elbow, where the nerve passes through the two heads of the pronator teres muscle (pronator syndrome) and in the carpal tunnel (CARPAL TUNNEL SYNDROME).
Identifier: DOID:571
Synonyms: Distal Medial Neuropathies; Distal Medial Neuropathy; Median Nerve Disease; Median Nerve Diseases; Median Nerve Neuralgia; Median Nerve Neuralgias
Parent terms: is a mononeuritis of upper limb and mononeuritis multiplex
Child terms with annotated genes: carpal tunnel syndrome (2)
Evidence codes: IEA electronic annotation

Associated genes (8):
- nrg1 (neuregulin 1): marker via orthology, IEA based on Nrg1 (Rno)
- egfr (epidermal growth factor receptor): marker via orthology, IEA based on Egfr (Rno)
- erbb2 (erb-b2 receptor tyrosine kinase 2): marker via orthology, IEA based on Erbb2 (Rno)
- erbb3 (erb-b2 receptor tyrosine kinase 3): marker via orthology, IEA based on Erbb3 (Rno)
- LOC100488960 (metallothionein): marker via orthology, IEA based on Mt1a (Rno), Mt2 (Rno)
- npy (neuropeptide Y): marker via orthology, IEA based on Npy (Rno)
- mt3 (metallothionein-like): marker via orthology, IEA based on Mt1a (Rno), Mt3 (Rno)
- erbb4 (erb-b2 receptor tyrosine kinase 4): marker via orthology, IEA based on Erbb4 (Rno)

Further genes annotated to more specific terms (2):
- comp (cartilage oligomeric matrix protein)
- ttr (transthyretin)
